GO term: all-trans-retinol dehydrogenase (NADP+) activity
Species: Caenorhabditis elegans
Database: Gene Ontology annotations
Description: Catalysis of the reaction: all-trans-retinol + NADP+ = all-trans-retinal + NADPH + H+.
Identifier: GO:0052650
Synonyms: NADP-retinol dehydrogenase activity
Parent terms: is a alcohol dehydrogenase (NADP+) activity
Aspect: molecular function
Evidence codes: IEA electronic annotation

Genes annotated directly (1):
- dhs-4 (Short-chain dehydrogenase/reductase 3): enables, IEA
